Gene set: Horseshoe kidney
Species: Homo sapiens
Database: Enrichr library Rare Diseases AutoRIF Gene Lists
Set type: genes associated with a disease
Resource: https://amp.pharm.mssm.edu/geneshot/

Genes (126):
- AAAS (aladin WD repeat nucleoporin)
- ABCC2 (ATP binding cassette subfamily C member 2)
- ADRA2A (adrenoceptor alpha 2A)
- AFP (alpha fetoprotein)
- ALK (ALK receptor tyrosine kinase)
- ANG (angiogenin)
- APC (APC regulator of Wnt signaling pathway)
- BAX (BCL2 associated X, apoptosis regulator)
- BORA (BORA aurora kinase A activator)
- C3 (complement C3)
- C5 (complement C5)
- C6 (complement C6)
- CA2 (carbonic anhydrase 2)
- CAPS (calcyphosine)
- CASP3 (caspase 3)
- CAV1 (caveolin 1)
- CD2 (CD2 molecule)
- CD4 (CD4 molecule)
- CD40 (CD40 molecule)
- CD44 (CD44 molecule (IN blood group))
- CD5 (CD5 molecule)
- CD99 (CD99 molecule (Xg blood group))
- CEACAM5 (CEA cell adhesion molecule 5)
- CFP (complement factor properdin)
- CFTR (CF transmembrane conductance regulator)
- CHRNA7 (cholinergic receptor nicotinic alpha 7 subunit)
- CLC (Charcot-Leyden crystal galectin)
- CLDN3 (claudin 3)
- COIL (coilin)
- CTNNB1 (catenin beta 1)
- CTNS (cystinosin, lysosomal cystine transporter)
- CYP27B1 (cytochrome P450 family 27 subfamily B member 1)
- DLG1 (discs large MAGUK scaffold protein 1)
- DST (dystonin)
- ECD (ecdysoneless cell cycle regulator)
- EGF (epidermal growth factor)
- EGFR (epidermal growth factor receptor)
- EPO (erythropoietin)
- ERBB2 (erb-b2 receptor tyrosine kinase 2)
- F2 (coagulation factor II, thrombin)
- FAS (Fas cell surface death receptor)
- FGF2 (fibroblast growth factor 2)
- FOS (Fos proto-oncogene, AP-1 transcription factor subunit)
- FOXD1 (forkhead box D1)
- FURIN (furin, paired basic amino acid cleaving enzyme)
- FUS (FUS DNA/RNA binding protein)
- GAL (galanin and GMAP prepropeptide)
- GAN (gigaxonin)
- GATA3 (GATA binding protein 3)
- GK (glycerol kinase)
- GPI (glucose-6-phosphate isomerase)
- GPT (glutamic--pyruvic transaminase)
- GRB2 (growth factor receptor bound protein 2)
- GRK2 (G protein-coupled receptor kinase 2)
- HDC (histidine decarboxylase)
- HGF (hepatocyte growth factor)
- HIF1A (hypoxia inducible factor 1 subunit alpha)
- HP (haptoglobin)
- IGF1R (insulin like growth factor 1 receptor)
- INS (insulin)
- KIT (KIT proto-oncogene, receptor tyrosine kinase)
- MAG (myelin associated glycoprotein)
- MAL (mal, T cell differentiation protein (MAL blood group))
- MARS1 (methionyl-tRNA synthetase 1)
- MBP (myelin basic protein)
- MIP (major intrinsic protein of lens fiber)
- MLLT3 (MLLT3 super elongation complex subunit)
- MYC (MYC proto-oncogene, bHLH transcription factor)
- NAV1 (neuron navigator 1)
- NES (nestin)
- NODAL (nodal growth differentiation factor)
- NOS2 (nitric oxide synthase 2)
- NRK (Nik related kinase)
- NUCLEOLIN (nucleolin multifunctional protein)
- OAT (ornithine aminotransferase)
- PAX2 (paired box 2)
- PDGFRB (platelet derived growth factor receptor beta)
- PKD2 (polycystin 2, transient receptor potential cation channel)
- PKHD1 (PKHD1 ciliary IPT domain containing fibrocystin/polyductin)
- POLE (DNA polymerase epsilon, catalytic subunit)
- POMC (proopiomelanocortin)
- POU1F1 (POU class 1 homeobox 1)
- POU5F1 (POU class 5 homeobox 1)
- PRCC (proline rich mitotic checkpoint control factor)
- PTH (parathyroid hormone)
- RAC1 (Rac family small GTPase 1)
- RACK1 (receptor for activated C kinase 1)
- RAN (RAN, member RAS oncogene family)
- RARA (retinoic acid receptor alpha)
- REN (renin)
- RET (ret proto-oncogene)
- RHO (rhodopsin)
- RHOA (ras homolog family member A)
- SACS (sacsin molecular chaperone)
- SCN5A (sodium voltage-gated channel alpha subunit 5)
- SLC34A1 (solute carrier family 34 member 1)
- SLC34A2 (solute carrier family 34 member 2)
- SMAD1 (SMAD family member 1)
- SMAD3 (SMAD family member 3)
- SOX2 (SRY-box transcription factor 2)
- SP1 (Sp1 transcription factor)
- SP2 (Sp2 transcription factor)
- SRC (SRC proto-oncogene, non-receptor tyrosine kinase)
- SRI (sorcin)
- STAT1 (signal transducer and activator of transcription 1)
- STAT3 (signal transducer and activator of transcription 3)
- SUFU (SUFU negative regulator of hedgehog signaling)
- SUMO1 (small ubiquitin like modifier 1)
- TAT (tyrosine aminotransferase)
- TCF3 (transcription factor 3)
- TF (transferrin)
- TFE3 (transcription factor binding to IGHM enhancer 3)
- TG (thyroglobulin)
- TGFB1 (transforming growth factor beta 1)
- TLR3 (toll like receptor 3)
- TNF (tumor necrosis factor)
- TNFSF10 (TNF superfamily member 10)
- TRH (thyrotropin releasing hormone)
- TRPM6 (transient receptor potential cation channel subfamily M member 6)
- TTPA (alpha tocopherol transfer protein)
- TYR (tyrosinase)
- VDR (vitamin D receptor)
- VEGFA (vascular endothelial growth factor A)
- VHL (von Hippel-Lindau tumor suppressor)
- VPS4B (vacuolar protein sorting 4 homolog B)
- WT1 (WT1 transcription factor)
